ZNF618 (zinc finger protein 618)
Homo sapiens, ChEA3 tissue library, other lower GI

Content: genes co-expressed with the factor in samples of this tissue

Co-expressed genes (300):
CLIP3, FSCN1, GPC1, EHD2, PDGFRB, CD276, MARVELD1, P3H1, MRC2, C14orf132, EFEMP2, ARMC9, NXN, VASN, SERPINH1, FKBP10, PACS1, PCOLCE, FADS2, PAMR1, FARP1, FOXL2NB, KIF26B, SAMD14, DBN1,
ZYX, TCF7L1, PTK7, BGN, SLC4A3, MMP2, DUSP7, TSPAN5, MECP2, TWIST2, SLC16A2, FOXL2, SSC5D, GPX8, CD248, MAP1A, SPON2, TIMP2, GLI2, COL1A1, ARNT2, TBL1X, FBXL7, SV2A, PXDN,
PLOD1, UBAP2L, FGD1, HTRA1, SYPL2, CRTAP, TULP3, MAP4, HOXD10, FBLN5, OLFML2A, PLPPR2, MXRA8, ISLR, ASAP1, DPF2, EHD3, DLGAP4, AHDC1, FBLN1, TEAD2, NCOR2, GPSM1, S1PR3, PLBD2,
BMP1, LOXL2, FAM43A, CHPF2, ZNF362, BCORL1, CTIF, NR2F2, SH3PXD2A, MFGE8, LTBP2, POLR2A, THY1, CD99L2, PCDHGC3, FJX1, RNF24, PRRX1, TSPAN9, AR, SRPX2, RTL5, C6orf89, TMEM119, NUMBL,
PIP4K2B, GYPC, BACE1, PCDHGA12, GPNMB, BMERB1, DENND2A, RBFOX2, PCDHGB7, CTSK, AXL, ARHGAP23, SOX12, MARK4, STRA6, PLXNA1, AEBP1, ZBTB4, OSR2, DKK3, PCGF2, VSTM4, ADAMTS7, NFATC4, ANGPTL2,
TGFBI, SDK1, RARG, LIMK1, CDH13, ADGRA2, EIF2AK4, GLIS2, RUSC2, OLFML3, ITGB5, TRAM2, MFAP2, VAX2, EPHB6, PCDHGA3, LIX1L, MASP1, CNN2, EVC, SPOCK1, MXRA7, LRRC8A, ANTXR1, MEX3A,
PTPRS, B3GNT9, DPYSL4, CRABP2, CAP2, PLEKHG2, CHST3, F2R, KIF26A, TNFRSF19, MAGED1, DENND2B, THBS2, CNNM1, PIP5K1C, CBS, RP5-878I13.2, RASA3, RP11-730A19.9, SLC6A9, PPP1R18, XXYLT1, NCKAP5L, RBPMS, ZNF469,
MMP14, ADAMTS2, HSPB6, TGFB1, LAMA1, FOXRED2, SEC61A1, VAT1L, SLC1A5, SLC12A4, NES, PPM1AP1, FAM114A1, LY6E, PRELP, CREB3L2, CUX1, SH3PXD2B, HIC1, ZCCHC24, GTF3C1, EFNB3, HOXA11, MRAS, NAB2,
HOXD11, COL6A1, HTR1B, RP11-989E6.13, CYP2F2P, NPTXR, SERINC4, TBC1D20, DAB2, AHRR, ADAM12, RP11-195F19.29, COL5A1, CDK2AP1, SHISA4, FADS1, CERCAM, GDF1, GNA12, EDA2R, CKAP4, BASP1, PCDHGB2, SSBP3, SPMAP2L,
PARVA, ITGA11, ADRA2C, PCDHGB1, SCARF2, INSYN2B, UBE2E2, NLGN2, ECM1, CSMD2, CPZ, LYNX1, CYB5R3, C1QTNF6, INHBE, DPY19L2P5, PTMS, PCDHGA4, PEAR1, PCDHGA7, SMO, COLGALT1, IGFBP4, PCBP4, OAF,
CTD-2228K2.1, ZMAT3, ALDH1L2, BDKRB2, CDH4, SHANK1, LOXL4, CNTNAP1, GJA3, CIZ1, ADRA1D, FZD2, EVA1B, ARHGEF40, HCN2, IRX2-DT, GLI3, CDC42EP1, WIZ, PPRC1, PKIG, STXBP1, RHBDF1, ARHGEF17, PHF21A,
LOX, SOCS1, ELK1, MAGED4B, PCDHGA11, UBQLN4, SLC9A5, KIRREL1, MEIS3, DNM1, MFAP4, SEPTIN11, GLG1, UCN2, P3H3, ATN1, TSHZ3, CAMK1G, SLC35B2, NT5DC2, HOXD9, KRTAP1-5, KAT6B, USB1, RAB34
